ebstein anomaly
Homo sapiens, Harmonizome dataset DISEASES Text-mining Gene-Disease Association Evidence Scores

A tricuspid valve disease that is a congenital heart defect in which the septal leaflet of the tricuspid valve is displaced towards the apex of the right ventricle of the heart. (Human Disease Ontology, DOID_14289)

Set type: disease
Association: gene-disease associations from automated text-mining of biomedical literature
Measurement: association by text-mining

Genes (34):
RBM41, LIMS1, MYH7, MYH6, NEBL, TBX1, SLC30A2, MAP6, WRNIP1, MT-ATP8, BLVRA, NPPB, KLHL17, CSPG4, LINGO1, GATA4, RAD23B, RING1, GJA5, NKX2-5, ARHGEF16, HTN3, PTER, BMPR1A, EFS,
HAND2, OR10T2, NPHS2, PPT1, SCN5A, NOTCH1, HMGA2, SERPINF2, LMNA
